# intermediate filament binding

Organism: Canis lupus familiaris
Source: Gene Ontology annotations
Aspect: molecular function
Evidence codes: IBA biological aspect of ancestor; IEA electronic annotation

Binding to an intermediate filament, a distinct elongated structure, characteristically 10 nm in diameter, that occurs in the cytoplasm of higher eukaryotic cells. Intermediate filaments form a fibrous system, composed of chemically heterogeneous subunits and involved in mechanically integrating the various components of the cytoplasmic space.

Genes annotated directly (3):
- NES (nestin): enables, IEA
- PKP2 (plakophilin 2): enables, IEA
- SYNM (synemin): enables, IBA; IEA

Further genes annotated to more specific terms (1):
SACK1H

Identifier: GO:0019215
Parent terms: is a binding
Child terms with annotated genes: keratin filament binding (1)
